Organism: Homo sapiens
Source: GTRD 20.06 (part 4 of 9)
Method: at least one ChIP-seq meta-cluster of the factor in the promoter, -1000 to +100 bp from the transcription start site

Bound genes, continued:
LOC100129923, DHRS4L2, ZMYM4, CHRM3-AS2, AC135782.3, H1-10, IRF4, HAS3, PSME2, HSPH1, SNORD34, RNF216, SIRT4, TTC13, AC020659.2, LINC02593, MNAT1, ENSG00000213999, GRIA1, INTS14, MUC20, ELAVL2, RAP2B, CALD1, ENSG00000253582,
AGAP3, LOC101927143, CASTOR3P, RXFP1, H2BC7, MNS1, ZNF416, ENSG00000256514, ALKBH3, MAD2L2, TPMT, SLC47A2, USP25, CASC11, AC082651.4, AC063962.1, ENSG00000229989, ENSG00000240524, CALHM1, RN7SKP127, KCTD14, ENSG00000249421, AC114730.1, AANAT, MYB,
TTC27, MIR339, ARHGEF9, GEMIN7, ENSG00000237419, FHIT, RNVU1-26, ENSG00000279538, DUSP2, HTR7P1, TMED1, ENSG00000263063, TRIM50, PPAT, CENPW, ZNF70, AHDC1, MIR5684, ARHGAP39, ENSG00000225264, AC068205.1, PITX3, LINC02372, ENSG00000228966, ATP6V0A4,
PLLP, SNORD45C, ENSG00000213297, LINC00869, ENSG00000280233, ENSG00000258017, FMR1, SIRPB3P, CTNNA3, CLDN14, RASGEF1A, ZNF311, SPTY2D1, ZSWIM9, MIR6165, LTBR, NIFK-AS1, ENSG00000273345, POLR3H, AC019254.1, ARCN1, CRLF1, MED17, HMGA1, NUP133,
PIGG, PNPLA3, HDDC3, BICRA, FRG1BP, RBMXL1, AC113391.2, LINC01116, AL354836.1, AL353651.1, MGA, CLUHP3, RNF187, EME1, KHDC4, NHSL1, MT-TM, PNMA2, DPT, DOP1B, CMTR1, CUX2, MYO18B, ATF7, TMEM117,
ENSG00000249334, AC084781.1, MRPL39, CACNA1G-AS1, AC105105.1, TMEM64, LINC02377, SLC20A1, MTMR2, MRPS10, INPP5D, NOG, CHRNA6, ZBTB44, AC103853.1, FAM161A, MIR6089, TCEAL4, AMIGO2, TDRD12, KCTD21-AS1, SOX21, SGF29, ZNF445, ENSG00000258271,
PFKFB3, AL807740.1, CCNE1, H3P3, ENSG00000265818, MLXIP, ITPRIPL2, CTCF, MTCL2, TACO1, PDE4B, PIGP, PHTF2, IL1B, YIPF4, PARG, ZKSCAN2, AL357500.1, RABL6, LOC105369908, TYW1, KIF7, IFT74, GLUD1P3, LOC105378482,
LOC124906194, CASS4, GSDMA, AP000894.4, MRGPRX2, TXNRD2, TMTC3, ENSG00000257477, VILL, RN7SL187P, AP1AR, RNU6ATAC31P, MSH3, ENSG00000224968, NEURL4, LARS1, SAG, AGAP2, CLK1, MAHAC, ENSG00000246451, GALNT4, BOLA1, AQP7, XXYLT1,
SMC1A, ADAMTS9, ENSG00000226968, EYA4, AC008608.2, MAP2K6, ENSG00000283529, ENSG00000274755, ENSG00000256966, ENSG00000229068, GDF5, NAP1L4, AC087623.1, INO80D, YWHAQ, RMI1, AP005329.3, RPS17P1, KLRK1, PTGIR, CD69, DCLRE1A, MRPL12, ENSG00000279152, PODXL,
WNK2, PDE3A, LINC00305, DGKG, TIMELESS, CERS6, FN3K, AL161421.1, LINC00112, RN7SL211P, ELOBP2, TNFAIP2, PRSS56, CUL5, LOC105374042, HYCC2, TRAJ7, SLC25A28, DIAPH1-AS1, WDR33, AC040904.1, CEP152, CCSER1, ENSG00000249840, SMAD4,
VDAC3, CMPK2, TXLNA, KLHL6, GPR89P, RPUSD2, FAM20C, UTP14A, NRIP3, ARL2-SNX15, TMEM94, AC091820.2, RN7SL679P, TXNDC2, NFIB-AS1, BRSK1, LSM8, KLF2, AC124067.4, GGCT, IGFBP6, PCIF1, HFM1, CDK8, TNK2,
DNAAF1, USP6NL, MIR3161, CCK, SEPHS1, SIDT1, RNA5SP155, ENSG00000276116, EIF4EBP3, ENSG00000258568, TEX15, TRNAU1AP, FHL1P1, MRGPRF, NUDT18, PLCD1, AL158211.2, RNF157-AS1, PTPRG, HAP1, URB1, ROM1, ENSG00000279691, GTF3C6, SEMA6A,
RNASEH1, TRPM2, LOC124900637, MRPL52, ENSG00000274430, MIR4510, ENSG00000275157, AC009560.1, PLPP6, SYDE1, CD248, MYH11, RBPMS2, MTA2, MCM6, DNAJC30, PPP1R14B, DR1, FZD5, LOC100419046, CMTM8, AL358473.1, ABHD5, RCOR1, PARP3,
KLHL36, ENSG00000224897, FETUB, TMEM161A, LOC124905258, CHMP2A, H2AC10P, ENSG00000275871, ALX4, AC009163.6, LOC124900228, PSMD9, ANKRD46, MVB12B, AC004231.3, LINC01960, CDKAL1, DDA1, EHD4, PAPSS2, KCNIP1-AS1, LRRC25, HSF5, UQCC4, GRHL1,
ENSG00000228616, EML2, SLC2A1-DT, SPMIP6, HS3ST5, ZNF280D, ALPK2, BSN-DT, AP001107.2, NUBP2, C14orf39, TBX4, PROK2, CBX5, PITHD1, AL136309.4, GPR87, ENSG00000249209, LOC101927269, AF129075.2, PDK3, ZNF816-ZNF321P, STX7, ARMCX6, LINC02410,
WDFY4, KPNA1, WAC, SIX4, TAB2, ASPNAT, AL138900.1, CA5BP1, TMEM120B, SLC49A3, UBAP1, ENSG00000225511, TTLL5, CASP1, AC129492.2, LRMDA, LOC124904695, ENSG00000251461, LINC00210, PNCK, ABHD15, SLC30A3, GSK3B-DT, SFT2D2, ZNF813,
AC073508.3, CNPY3, RPS15AP11, RN7SL619P, ENSG00000258465, AL391421.1, ENSG00000258691, BEGAIN, ENSG00000259521, TRGV1, LRRC43, RPL23, LINC01010, GOPC, FOXL1, CSTF3, ADAMTSL2, ENSG00000263020, TMBIM6, AC007834.1, AC013480.1, ENSG00000260031, GARIN5A, AC015726.2, SNX4,
LOC101928008, GPLD1, PATL2, AC074194.1, ZNF281, PFDN2, JOSD2, ARMH2, SAP30L, BAMBI, ENSG00000182722, TEAD2, SLAIN1, ARHGEF19-AS1, ATAD2, TMEM221, NUP43, THAP10, OR7E47P, OPRL1, FBXO43, C19orf25, AZI2, LINC01638, STOX1,
MORC2, ADM, EML6, PRICKLE2-AS3, ENSG00000256500, PARP1, AKR1B15, RASGRP3, XKR4-AS1, BIRC7, CDK16, GLT8D1, PPIA, ENSG00000273142, CCL15, AC024909.1, FKRP, AC092807.3, RYR3, GNB5, GALNT18-AS1, MOSPD1, ENSG00000181135, HNRNPM, PREP,
SNX11, AC005537.1, TPD52L1, ZNF622, SLC16A2, EPRS1, POGK, CDYL-AS1, LINC02541, RUNX2, UVRAG, ZNF891, AC091965.1, ENSG00000271857, BRD9, LINC00485, RAD51AP2, AC008622.2, RIGI, MYO6, ABCC12, RAI14, ENSG00000270876, ENSG00000254860, ENSG00000270714,
RGS4, UBE2D4, ENSG00000261759, ENSG00000249240, ILF2, VASH2, RGMB-AS1, ENSG00000250801, AC008760.2, A2M-AS1, HDDC2, TYW1B, ARID1B, ENSG00000250231, ST3GAL2, XXYLT1-AS1, RNA5SP221, OCA2, LYRM1, LCORL, ENSG00000255318, ENSG00000214145, ENSG00000256196, GNPTG, MAP2K2,
AMMECR1, LINC01013, CXCL2, ENSG00000278275, TM9SF2, ELOCP18, CYP4B1, SPOCK3, AC009487.3, STK3, EPN2-AS1, ENSG00000256847, SUDS3, ENSG00000253320, POLI, RNA5SP250, RPP21, PAX8, ZNF425, ENSG00000273167, ZNF10, SLC44A4, MIR3667HG, PLB1, MIR3663,
ENSG00000215296, HOXB-AS1, ENSG00000283627, TBC1D9, RMDN2, KIAA0930, NCEH1, ZNF264, HAT1, TIFAB, RGS5, SCUBE1-AS1, DIRAS2, AL392083.1, ABHD3, SNORD5, DZANK1, SH3BP5, AR, CFAP299, PCNT, ENSG00000256171, NAGA, PSORS1C1, DNAI3,
ZNF282, ARHGAP33, MROH8, KREMEN2, MAZ, ENSG00000235912, ZFAND2A-DT, STAP2, RBMS1, QSER1, TMEM127, TMEM225B, GTPBP1, EIF2S3, CTRB2, BAG2, ENSG00000280168, AC005332.6, RNU6-341P, CA5B, ARHGEF37, KIFC2, TBC1D10B, RNF31, MARF1,
CADPS2, CLPSL2, SNAI2, PLK5, MAF1, ENSG00000271918, VPS33A, ABHD13, GRIK1-AS3, PAK5, NCOA7, KCTD18, TTC12-DT, TRGV5P, GGA2, ENSG00000232807, AC130343.2, DMAP1, ENSG00000254314, ENSG00000224167, FAM131B-AS2, SLCO4C1, LRRC32, RAB22A, ENSG00000236894,
LDC1P, ENSG00000267647, PTPRU, CDKL1, DOC2A, RNF186, AC233309.1, JMY, AMOTL2, AP001267.2, GNPNAT1, TESPA1, EPS8L1, ANKRD42-DT, FAAP20, AP003071.1, NT5DC4, AP000350.5, TRPC6, ZNF44, MRC2, VMP1, ENTPD5, AC239868.3, PMS2P4,
ENSG00000213946, TWF2-DT, R3HCC1, ENSG00000257343, CBR3-AS1, L3MBTL2, AL022328.3, SLC39A10, LIX1L-AS1, RAB3D, MAGOHB, TUBA1B, KDELR2, DSC1, ZNF365, TSPAN4, ZDHHC8BP, H1-3, ENSG00000283138, AP005264.1, SNORD63, POP7, WDR91, CARHSP1, LIPE,
PRKCZ-DT, RPSAP74, LINC02772, AL136164.4, LOC124907890, ATP10A, CASP4, KLHL32, PPP4R3B-DT, PXDN, LINC00940, ENSG00000229944, IRS1, COIL, IGHA2, AP003476.1, IQSEC1, ENSG00000233437, DPP10-AS1, MT1X, TIMM10, RPS25P7, AVP, ZFHX3, DPYSL4,
CNOT10, SNORA17A, SNX13, SLC41A1, NCKIPSD, SMARCE1, IQANK1, CFAP96, RBP4, PRORSD1P, BARHL1, HILPDA-AS1, ENSG00000275372, CD207, ENSG00000263045, CRELD1, RCN2, CD164, ENSG00000234699, AC051619.4, TMEM86A, KRTAP16-1, TAF9B, PAG1, ASPG,
VPREB1, AC080013.5, TMEM62, AC074050.2, DLG1, MAU2, ENSG00000267750, CCDC116, SLC16A3, PTPRCAP, TNFRSF17, CYP39A1, ANKH, AC114488.3, TINF2, PPARGC1A, MIR449C, ENSG00000232238, RBBP8NL, C17orf67, AC022784.3, LOC124904535, MTBP, BABAM2, AC009487.1,
SH3RF1, UPF3A, SNX19, PRH1, TSGA10, Z98749.1, WWC2-AS2, AF186192.3, RSAD2, KHDRBS1, FOSL2-AS1, ENSG00000257649, MTND5P33, ENSG00000225530, CPA3, BTBD10, CDKL3, NDUFB7, MT-ND2, ZFYVE21, BCL11A, INHA, SLC16A7, PDPR, CFAP58-DT,
SLC12A5-AS1, AC012508.2, TBC1D25, ENSG00000243915, IL17RB, PRR15L, ANKDD1B, EDIL3, FGD6, MSC, KDM2B, HSPA1L, CCND3, RASA1, IDE, DNM1, C20orf144, AC092119.3, HELB, AC115102.1, N4BP2L1, AC091132.2, CFAP20, FAM199X, WDR13,
AP001972.4, ZBTB12, SUSD1, CIMAP3, DOCK8, AC004854.2, POFUT1, AC074286.1, AC012307.1, RNU6-658P, GOLGA7, NDC80, USP54, GNG3, MED6, ACLY, ENSG00000272752, LINC01411, MGC12916, AC073333.1, TMEM187, AC004637.1, LSM4, ENSG00000245694, ERICH5,
SH2B2, SWT1, EGFL7, LINC02620, ZNF775, SLC25A40, SPDL1, M6PR, H4C12, MBTPS2, SBNO1-AS1, STPG2, PER3, EPHA7, ENSG00000263312, AL133304.1, CUL3, THAP11, GS1-24F4.2, PRDX5, USP22, PVR, IL31RA, LINC02323, GAP43,
KMT2D, ENSG00000214121, ENSG00000272282, AMZ2, ENDOV, ATP6V1C1, MAPKAPK5-AS1, ENSG00000251778, LOC101927822, RPP25L, ARHGAP8, DNMT1, SPAG4, UBAP2, DLX6, FAM171A1, EMP3, ENSG00000270321, NLRP14, SERPINA2, GGN, ATP6V0B, TRAV22, GALK1, ATP5F1B,
MID2, DNAJC3, APLN, RGCC, ZNF853, PXDC1, PDE8B, LYG2, AC096992.2, TMEM198B, ENSG00000267422, SNORD3J, RNU6-849P, ZBTB20-AS4, LPIN3, ENSG00000260774, TTLL11-IT1, AC105094.2, LINC01082, DHX30, GRASLND, CHL1, TSR1, LRRC3-DT, PRRC2C,
ENSG00000237980, CDC37L1, AC100830.2, GPANK1, ZNF878, ZNF574, AL133372.2, ENSG00000279979, MIR375, ENSG00000269998, EOLA2-DT, SPART-AS1, MED28, XKR9, EIF5A, NREP, DLG2, RN7SL105P, ZNF33A, RET, ENSG00000226435, LMO4, AL139383.1, STX5-DT, CXCL6,
ENSG00000224361, RGS16, HOXD8, TM2D2, ENSG00000260778, PTOV1, AQP5, PARP4, STOM, QPRT, AC027277.2, TIAM1-AS1, RAMP1, AC073046.1, MPL, RORA-AS1, AL359258.2, CLN5, AC011005.4, ZNF488, ENSG00000281825, AC008507.2, ENSG00000231369, LPCAT2BP, DCST2,
TMBIM4, PRANCR, LOC101929657, RB1, PRR14, AC005154.4, ACAD10, ADCY9, IL33R, FRRS1, CASTOR1, AL121820.2, ENSG00000233263, BCL7C, KSR1, VPS26B, TMEM171, ARHGAP15, SIPA1L1, ENSG00000257052, ENSG00000283355, ENSG00000272476, GPT, IL11RA, GBA2,
LINC02043, INHBE, RPL7P17, STIM1, TENT2, AL135905.1, ZBTB41, MIR130AHG, BATF2, TMEM167A, AFF3, MAP3K12, AC093010.2, BCAM, ARHGEF17-AS1, MESP1, NAT14, ENSG00000237606, GOSR1, ENSG00000186854, SYTL2, CFAP73, CDH1, LOC124900410, LINC01258,
ENSG00000279021, AC103591.3, SNHG28, ENSG00000245526, ADAMTS18, MCOLN1, MT-TT, AL133520.1, ENSG00000245750, LSM12, ENSG00000259424, LINC01985, OASL, GTF3C2, RGN, PDZD7, NCAPD3, DCK, ENSG00000280890, FAM228B, MAP4K2, LOC105374971, CBX4, AL136131.3, AC018653.1,
ENSG00000236216, KCNH8, RPS2P6, LCIIAR, SLC16A6, RPS2P46, TMTC4, FAM185A, LINC01703, RNU5E-4P, ENSG00000261427, TRIM66, ENSG00000253817, AC084398.2, AL135818.1, AMMECR1L, SLC25A29, RAB14, ENSG00000225253, UBE2O, USP9X, LPCAT4, NDRG3, NPAS1, MZB1,
ATP6AP1-DT, ZFP28-DT, MAPK8IP2, ENSG00000258051, ENSG00000264772, ENSG00000236153, OVOL2, LIME1, STRAP, AGGF1, FMC1-LUC7L2, RPS15, ZNF516-DT, TRIM69, ERG28, APBA2, TRDD2, KNDC1, LINC02735, ENSG00000232873, TRIP11, AC116021.1, ENSG00000258711, ENSG00000251003, SRGAP2B,
CFAP68, ATAT1, TRIM35, LINC01115, ENSG00000228667, ENSG00000276431, CAPG, KCNJ13, ALG10B, EOLA1, BAZ2B, SEC23IP, DTX1, CFAP57, COL22A1, ZNF250, ENSG00000266718, MSANTD2-AS1, ATMIN, DDX3Y, ANKRD62P1, SCAP, ZNF692-DT, AP3M1, HSPB8,
ENSG00000234636, ZGPAT, ENSG00000273961, MDM4, C19orf47, ERCC1, AL449266.1, RNA5SP101, RAB33B-AS1, SLC13A3, ZSCAN22, AC020905.1, TTYH3, HHLA1, SNORA24, CBLL1, ENSG00000267699, NOPCHAP1, LANCL2, CDK7, PXN, LOC127814295, ZNF510, ENSG00000276673, ENSG00000279123,
OCEL1, NLRP1, RN7SL176P, GTF2A1-AS1, XAF1, GADD45GIP1, LTB, AHCY, ELK4, ASTN2, PPIAP51, C2CD4C, SBNO2, ENSG00000231079, DDX51, TMEM11-DT, HAS2, ENSG00000269954, AIMP2, AC068987.2, PACRGL, CAAP1, ENSG00000260282, ZNF668, SNORA21,
CDC42EP5, RSPO4, CCR7, ENSG00000282527, ENSG00000258571, SEC62, ABCC5, ABCB4, NXN, RN7SKP253, MAP2K4, ENSG00000230555, IFI44, CABP5, KPNA3, MTCO2P20, HMGN4, RHBDL3, FAM131B, PLEKHD1, TMED5, AC079760.1, PELP1-DT, ABCC1, LINC01348,
NCAPH, PPCDC, ENSG00000258982, TMEM158, TANGO2, RAVER1, AC006435.1, AC084125.4, PRDX2, POLR1E, PEX39, LOC124903567, INSR, AL360182.2, IGFBP5, WDR83OS, GEMIN2, TM4SF19-AS1, LHX1-DT, SNORA3A, HOMER3, RCN3, IFI16, PRSS27, GATA1,
ENTPD4, ZNF773, ENSG00000267477, LITATS1, GPR148, ZC3H4, TBC1D17, P4HB, RTN2, RAB40A, ABHD17A, ARHGAP45, PALS2, SRD5A3-AS1, QRICH2, WDR41, SUGT1P1, PGS1, SLC8A2, FCHSD2, CD226, ENSG00000256030, TCFL5, RGS18, AC017100.1,
FAM3B, ENSG00000243225, ACYP2, HNRNPH3, ENSG00000144785, FERMT2, ITPR1, SUN1, FAM86C1P, KRTAP2-3, DDX11, MTHFR, AGA, MRPL34, NUP107, RPS6KL1, ENSG00000234692, TIMM8A, PIK3IP1, ENSG00000167774, SPATA13-AS1, CACNG6, MIR3193, AC092720.1, ANO10,
WASF2, FUT5, ENSG00000166272, IGF1, ZNF248, ENSG00000213740, MRPL50, RNA5SP241, LOC124900536, DTWD1, SYTL1, PRMT5, CUEDC2, BTBD18, RPL9P24, AC009061.1, PLOD2, RNA5SP270, DNAJC8, AF131216.4, CTNND2, OLFM3, BOLL, RNF185, ZNF600,
IGSF11, FIBP, NAB1, PANK2, PACSIN2, ACSBG2, UBE2E2, PKM, ENSG00000279378, ENSG00000280032, ZNF747-DT, ANKRD40, ASTE1, WIPI2, ACOX1, SDHAF3, MED4, LUC7L3, TPRA1, SUMO3, DAAM2, RPRD1A, ADGRG7, ENSG00000256742, ENSG00000232756,
MCM3AP-AS1, A2M, PRR4, AL135818.2, LINC02210-CRHR1, HMGB3P21, GLIS1, LRRC75A, LINC02703, ENSG00000231584, PDXDC2P-NPIPB14P, AL158801.3, AC091271.1, CHST4, MPDZ, KCTD4, PRMT5-DT, TNFRSF6B, RBM15-AS1, SLC17A7, LOC100506474, TNFRSF10A-DT, ZNF354A, PHB2, MED15,
AC090630.1, BCRP8, ZNF780B, RAB11B, EIF1AX, ZFTA, ZNF337-AS1, ARMC9, PRR36, ZFP36L1, TMEM131L, LINC02511, ENSG00000271099, F2, HDHD3, R3HCC1L, GFM1, LASP1, FGF21, ETV1, DNAJC27-AS1, ENSG00000236200, NTPCR, YOD1, AC009229.1,
TGIF2, BBC3, SLC25A10, ERO1B, GDF10, FRS2, SLC35F5, ENSG00000272250, ENSG00000235042, TCP11L2, B3GALNT1, SREK1IP1, AL356055.1, BPNT1, PNN, CHORDC1, CEP162, TNFRSF1A, CCDC27, AL158152.2, PSMB6, LOC105374796, OTUD3, AP000821.1, GUK1,
MIATNB, OGT, AC008063.2, SNORA57, SPOP, ABHD4, MATN2, UTRN, FBXO15, UBA3, ENSG00000268400, NR1H4, TRBJ2-5, SLC71A3P, AC243547.2, TRBV6-6, ZNF470, FGF5, VPS28, ENSG00000227671, R3HDM4, ENSG00000233529, COPB2-DT, ENSG00000225078, SPOPL,
ARID4A, NT5C, RNF130, PRDX4, LRRC37A3, PPP6R3, IPO13, SNHG21, GPR146, CSAD, ENSG00000277572, ENSG00000269026, KCNJ3, FBXL5, TULP3, AC111170.1, AC097639.1, FOSL1, NUP62, CLPX, ENSG00000239995, BBIP1, RBM20, PRPF19, ARL1,
RNA5SP242, LINC02739, LINC00243, ENSG00000230124, PRPSAP1, DNAJC28, LINC01264, ENSG00000279602, MAFF, ENSG00000279495, SHROOM2, TRIAP1, BOC, LENG1, CRCP, HCFC1, SIK2, LRRFIP1, HINT1, AC100778.3, ENSG00000283483, PLPP2, ODF2L, ENSG00000237797, HACL2,
PM20D2, DIP2C, HEIH, CASC3, CIMIP1, RNU6-53P, SHTN1, HPRT1, PNLDC1, KLHL21, GADD45B, CELA2A, AKR1A1, IRS2, SLAMF8, RHOU, GOLGA2, PERM1, CPLX1, ENSG00000230647, AFAP1L1, ENSG00000283479, RPLP0, AC002470.1, AC015849.2,
ARPC4-TTLL3, PDHB, RNA5SP208, AC008406.3, NUBPL, SVIP, TSACC, LINC01925, ENSG00000185168, ENSG00000273618, WFDC3, ANKRD13B, CBX3, POLR2B, RYR1, UCP2, AAMDC, CTDSPL2, AL161729.2, PRKCQ, DDC-AS1, GAS2L3, ENSG00000250508, PHETA2, MCCC1,
HDAC5, TAF15, ENSG00000224727, AL020996.1, AP003498.1, AMZ1, DAND5, PLEKHM3, AC135371.1, FDPS, CENPBD1P, RNVU1-19, ENSG00000280744, FGL1, TRAPPC10, SMYD2, USP43, AC138123.1, ENSG00000225446, KRT15, SLC30A4, SPR, ENSG00000258998, NDUFB6, KLHDC8A,
LOC392787, DHRS4-AS1, GREB1L-DT, DEXI, KCNQ4, C20orf204, IRF2BP1, MAPK14, ENSG00000270593, LINC01191, PDIK1L, POLR2E, OSBPL3, STAM-DT, ASIC4, ENSG00000261420, PDE4D-AS1, AC015712.1, LYSMD4, GSDME, SLMAP, DUSP7, ENSG00000240708, SMYD5, XRCC2,
MIR4500HG, ENSG00000254536, CYP3A43, LATS2, PPP1R14A, TAMM41, ARHGEF4, FEN1, TTLL13, VWA8-AS1, ZNF407-AS1, RHEBL1, PSMD6, FAM187A, U47924.1, AC002456.1, PCSK5, DUSP19, KIF18A, OCIAD2, WRNIP1, NAA40, LOC124904542, PTPRJ, ENSG00000230310,
AC104564.2, LINC02983, ADM5, PAH, RNU6-884P, FO704657.1, RIT1, ENSG00000197099, ELAPOR1, FGF14-AS2, ZNF782, ANG, YAE1, NKILA, SERPINB7, AC006157.1, RAB38, ZNF571, GARRE1, C4orf51, USP21, LEF1, ENSG00000283352, CNTRL, GGA1,
SLIRP-OT1, ARMC5, FCER1G, LINC03100, TTLL10, ENSG00000237170, ITM2B, ITGB1BP1, DCHS2, AL157786.1, AL355075.4, DLX2, SRFBP1, ENSG00000280155, AC134682.1, LOC100419928, ENSG00000232098, RARA, ENSG00000255666, ADGRG6, SLC22A15, ERVFRD-1, LUADT1, MAGI2, SMC4,
KPNA2P1, FGF12, ZNF428, SNORD95, ZNF776, SACM1L, TIALD, AL161785.3, KRI1, TCEANC, TAF4, SFI1, ZNF475, SUPT3H, CRYBG3, LOC107987282, PYGO1, ATRAID, ACTR5, DIO1, SDS, ZNF587, SLC39A7, RUMY1, NDUFAF4,
TTC17, ENSG00000248161, RNU7-1, LOC100287290, AC027243.1, ENSG00000263370, UBE2I-AS1, FLNC, RPL13, SHISA3, NME9, RFT1, ENSG00000250756, ENSG00000281126, MRPS31, PKN2-AS1, AL020997.2, UBE2R2, SNX17, ENSG00000276100, ELOVL1, BEST1, AC069209.1, USF2, MYO9A,
XPC, CDK10, EXT2, SCNN1D, MXI1, NR4A3, GYG1, SLC37A3, CSNK2A2, DYNLT4, RN7SL521P, ODAD4, LOC100128059, SNX25P1, POC1B-GALNT4, DLG4, HOXC9, AL136115.2, CPSF3, ENSG00000267383, LOC124902727, COX6CP5, KISS1R, GPX3, P2RY14,
BPGM, SHLD3, MAN1A2, SEL1L, GPS2, AP001172.2, MIR7-3HG, TM4SF1, MT-TR, CGNL1, SPC24, Z95114.4, PLAAT3, HSPE1, GET3, LOC388282, HADHA, WWP1-AS1, SNAI1, SNORD12C, RPS2P37, DHX32, EYA3, LINC00958, ABCD3,
CCDC71, AC112721.2, MUC12-AS1, PPP1R3B, AP003119.3, AFTPH, SLC2A3, ECPAS, U2AF2, GLIPR1L2, ENSG00000273154, RBM12B-DT, CHST1, BMF, ROBO4, ENSG00000204529, ENSG00000279593, PIGK, ZNF674-AS1, ELK3, PYURF, TRAJ31, DOCK9, PPBP, ARSG,
TCN2, AC005736.2, ZNF836, AL139130.1, ATIC, H2BC4, TNIP3, AC020934.2, PRDM6, GALNT7, GOLGA8B, ENSG00000279631, FBXO2, NSRP1, CCNYL1, CNOT2, HNRNPA3P12, ENSG00000280852, ENSG00000256827, LOC105376219, RNA5SP531, PAQR8, ENSG00000260493, SCTR-AS1, TMUB1,
HIBCH, DLC1, CA2, TRIP4, NAA10, COQ4, ENSG00000223546, SLC13A5, LINC00886, PELI3, DEAF1, TENT5B, MIR1260B, AC009065.6, METTL13, KLC2, PMS2P3, TUBA3FP, ADAMTSL4, RPL23A, DONSON, MPHOSPH9, NCCRP1, GPR135, IPO8,
FKBP2, PTPN21, LINC01547, PCSK9, PACC1, ENSG00000250115, SNORD35A, KCNQ2, RNU6-437P, FFAR4, CSF2RB, SLC31A1, PIGQ, MORC3, SUMF2, EIF4G1, ETV6, RNFT1-DT, FBP1, NXPH4, ABCA11P, IFT22, TIPE1, STT3B, DOLPP1,
MATN1, ENSG00000282199, ATAD5, GPX2, SBF2, MIR6775, CAMTA1, CITED2, ENSG00000259700, RARG, MIR548AC, CEP68, BCL9L, NRSN2, RNF225, DNAJC5B, MIR1-1, AL353803.2, ZNF432, P4HA3, MUL1, SLC46A2, AL645608.1, LINC00933, PLA2G6,
RN7SKP16, ENSG00000272502, CREM, CFLAR-AS1, IRF2BP2, SLC35D4, PODXL2, AP2B1, ENSG00000277809, SGPP1, PRCC, ENSG00000230313, AC016876.3, LOC105369558, DNPEP, SLFNL1, ZDHHC3, AC008875.1, GBP6, HSPB2-C11orf52, RGS20, ATP12A, HERPUD2-AS1, FAM43B, MYO7B,
SLC7A6OS, CCDC8, SLC16A5, ENSG00000181222, DNAJC22, RNASE4, LOC100506235, ENSG00000230551, MACIR, TNRC6C-AS1, THEMIS, PROB1, STRA6, VAV3-AS1, DENND5B-AS1, SCP2, SMOX, DYNLT2B, AC007250.1, ENSG00000233937, TMEM204, IGF2BP2, FAM89B, ENSG00000267375, AC117498.1,
MIR149, B4GALT7, TM9SF3, ENSG00000255730, CLSTN3, PBX3, PLEKHA1, DCUN1D3, DEF6, HESX1, EBI3, TMCC1, EXOC2, MBD1, KLHL4, MS4A14, LINC01451, ADAMTSL1, ENSG00000227482, LOC105375903, GMPR2, PPP2R3C, AFDN, SLC30A7, TBCC,
PPP1R3G, YY1AP1, LINC02611, CNNM3, RGS11, GART, H3P32, TAPT1, HGF, NOL10, SLC8A1, DAGLB, ASXL2, GLS2, PEX13, AC026785.3, ENSG00000268869, AL645939.4, NRBP2, PPP1R12B, GIT1, CD86, SCAF11, LINC02236, HECW2-AS1,
BZW1, LRRC1, ENSG00000156273, RPPH1, ENSG00000238123, SCUBE1, EPHX2, RFX2, ENSG00000267426, ENSG00000283445, SF3B6, LRFN2, C12orf42, HMGB1, WDR35, SEPTIN9, MSANTD1, ELMOD3, ENSG00000267395, ENSG00000257883, C1orf210, OGG1, AC017048.3, SRSF11, AC099681.2,
AC015726.1, RAE1, ENSG00000248537, ENSG00000234678, AC100835.1, LINC02389, CREBL2, AC003009.1, CEP192P1, TDRP, UBE2G2, APOL1, PLSCR4, NAT16, ENSG00000256100, LY6E, ANAPC15, SYT10, SOD3, ERI2, SNAPC3, ZBTB35, LOC124903931, INCENP, TLCD5,
HES1, MMUT, ENSG00000119812, RIMS3, AP5B1, FAM24B, POLR2G, AC022182.1, ZNF449, ENSG00000275674, GDF15, SERPINA12, NONO, MPZL1, DCBLD1, ENSG00000273341, CLUHP5, NPTX1, AIFM1, CENPS-CORT, MED19, VAV1, RNU6-243P, C9orf72, PPARD,
AC008750.5, QTRT1, AC021678.2, BLK, ST18-AS3, CCDC28B, LINC03050, GNG5, ANK1, ENSG00000222438, LINC01016, ATG2A, PSMB8, RPLP0P3, AL583859.1, CARD19, VPS50, FAHD1, SMIM24, SCRN3, ENSG00000273674, LTB4R2, KRT77, DFFA, KLLN,
ENSG00000281657, IL21R, CA7, ASS1, ZNF717, PMS1, ZNF354B, IDS, ENSG00000277460, AC025539.1, PTEN, MIR7853, ME2, EXTL2, HEXD, SPAG8, GSG1L, MON1A, MIR6745, MVD, LGI3, TIPE3, CLUH, GPR3, MYH9,
KDM6A, ENSG00000250343, SGK3, OR14A16, AC009630.2, GPATCH4, TFAP2C, CMC1, ENSG00000267370, WT1, ENSG00000235790, TMPO, MCU, KPNA4P1, ASPN, SKAP2, PTPN11, LRG1, ENSG00000253227, RN7SL2, HK2, CARD8-AS1, SDCBP, ENSG00000266441, HNRNPD,
ENSG00000258179, DENND5B, ZNF335, GLUL, AVL9, MAST1, MAPK8, ADAMTS5, OSBPL7, LGR6, TAP1, CHP2, ENSG00000231547, ADHFE1, GID8, LOX, POMT2, KLF17P2, CCDC117, FBXO46, SLC2A9-AS1, MAGI2-AS3, CDKN2A, INPP5K, MIR4300HG,
AC233728.1, COPB1, SLC35F6, AC087752.3, DIS3L-AS1, ENSG00000275693, ENSG00000257097, MYL11, ENSG00000233797, KIF23-AS1, ESR2, CHGA, ENSG00000265690, ENSG00000280014, ACTG1P25, DYNC2H1, ENSG00000226445, MANEAL, STAT5A, TET3, PGLYRP1, STAC, ENSG00000229204, MLH3, TOX,
PLK4, ENSG00000272645, DKC1, GRID1, U2SURP, ALDH1B1, BET1, ENSG00000264589, MTURN, TPPP3, HEXA-AS1, ZBTB10, TLX1NB, EPN3, UBQLN4, ENSG00000255790, ZNF316, APIP, TP53I3, RNF19B, LINC02518, KCNT1, AP000808.1, AC016027.1, B3GALNT2,
TRAJ47, MYCBP, BLNK, R3HDM2, ADAM32, PEBP4, LOC105372253, LIPT1, AC130371.1, ENSG00000279775, RNVU1-34, GFY, DRC5, CPOX, MIRLET7A2, TMEM263, RAPGEF3, ENSG00000280444, AP004609.3, STT3A-AS1, ENSG00000249372, LOC124900440, MSH6, ZUP1, RAPH1,
GCDH, CCNA1, NRBP1, ABL1, ENSG00000176700, ENSG00000139323, AC127024.2, RPS18P3, SKAP1, ZPLD1, CTSZ, KDM1B, KCTD15, MIR4512, GRIPAP1, C3P1, CARMIL1, GARNL3, TRAF5, EMID1, ENSG00000261416, LINC01780, AC020743.2, ENSG00000229782, LINC03014,
ENSG00000260281, PLAA, CAMK2A, NUCKS1, ENSG00000267188, DCTD, ENSG00000223475, PENK-AS1, RBBP8, RNA5SP127, ENSG00000267322, ENSG00000230457, DUSP11, SNAP23, ATP6V1H, AGPAT5, ICMT-DT, WDR90, ZEB2-AS1, PCSK1, ENSG00000267312, ENSG00000183308, DYNC2LI1, ENSG00000213904, RPL36,
RNU6ATAC21P, HSPA1B, ENSG00000233190, ENSG00000233410, ATP5PD, PAIP2, ENSG00000226822, GCGR, SCARF2, PSKH2, ENSG00000258082, ENSG00000224235, TRAJ49, ENSG00000228291, TRBJ2-7, SMIM19, NEMP2, ENSG00000279164, AZIN1, SLC25A21, MFSD2A, KANSL3, LNPK, ENSG00000224358, ZFAND3-DT,
ENSG00000270982, SETD1A, TSPAN6, SHMT1, RTBDN-AS1, H1-4, FAM169A, EXOSC3, ENSG00000230832, FST, RWDD3-DT, ENSG00000105694, FUBP3, CCNT1, WT1-AS, MOB3A, ZNF436, RAB39A, ACTR3, MT-ND4, WDSUB1, CDV3, BMP8B, RPSA, MRM3,
TMEM126A, MDGA2, ZC3H14, MBOAT2, ENSG00000240790, ATP6V0CP3, PRECSIT, SUMO2P12, MIR3124, ENSG00000259251, ZC2HC1C, VDR, EFCAB11, ATP5MG, CIDEC, LINC00656, COL3A1, C11orf98P3, MIMS1, PDX1, MYPN, MIR324, AJ009632.2, LOC124901409, ANGPTL2,
LAG3, NGF-AS1, ENSG00000275834, GCLM, ARHGEF2, C3orf86P, LRP10, EMX1, SPMIP2, MRPL18, USP8, AC005519.1, PRKAB2, CYP2T1P, ENSG00000238220, MS4A1, NBAS, EP400P1, RN7SL36P, PRKCSH, ENSG00000254929, SQSTM1, KRTCAP2, LRRC78P, KCTD13,
PCDH18, ENSG00000234535, IGSF9B, PKP4, KHDRBS2, OXR1, ENSG00000261029, TMSB4X, ENSG00000228639, FOSB, GCN1, AC010761.6, ENSG00000254233, ENSG00000248693, AC147067.1, AP001178.1, DDIT4, TSFM, TRIM24, ZNF621, SP3, AL158847.1, GPR19, PRSS21, PIPOX,
ENSG00000271949, ALG12, CAPRIN1, ITGB6, HTR7, ENSG00000250622, TRBV6-1, ANKRD22, C6orf47, ENSG00000250938, ENSG00000234784, F11R, INTS11, ENSG00000122043, ENTPD8, AFAP1, ALKBH5, NPPB, FNIP2, PDPK1, VMA21, ENSG00000223282, ENSG00000215572, AC007953.1, AC110285.5,
VLDLR-AS1, AL031123.2, AXL, LOC105372558, ENSG00000255220, RNF113A, SCARNA16, ERCC6L2, LINC01890, CLCA1, ENSG00000261147, AL139807.1, TLE3, AL021707.1, NRK, MIR574, MIR4650-2, DDX49, TTC1, LINC01356, CDR2L, LRRC47, MAP3K8, WDR62, AC020900.1,
ENSG00000223653, SMYD3-AS1, CRAMP1, ZFP36, CDC14B, UGGT2, ENSG00000279879, ELOBP4, ELAVL4, ROBO1, AC027801.3, DKK3, GLOD4, MMACHC, AC112236.2, RNU6-954P, AC090340.1, CST3, ENSG00000273084, SETBP1-DT, TNNI3, MIR942, FOXJ2, RNF223, AL355490.2,
SLC50A1, LMX1B, VWCE, AC010271.2, C8orf88, FAXDC2, AC111149.2, AC135050.4, RPL6P7, RIOK1, ATXN7L1, PRDM2, CCDC7, AP000919.4, ACTL6B, AGT, BAG1, GABRB2, LINC01159, ENSG00000258655, MANCR, PPIP5K2, SESN3, AC006441.3, RNF213-AS1,
CD34, TUBAP11, HHATL, GLA, DBIL5P, HIP1, STK16, ENSG00000240535, CHAD, SART3, ABLIM1, ADRA2B, MIPOL1, TTC19, LINC00612, ENSG00000273796, CUEDC1, NID2, ZBTB44-DT, ITGB2-AS1, TUBE1, PHACTR1, OIP5, LPIN2, AKAP8L,
AP005131.2, AC024267.3, ENSG00000254119, DIABLO, CCDC174, PLEKHA4, IRF2-DT, EMP2, TRMU, MIMS2, AC005342.2, TSN, AL391863.2, ZCCHC2, CDC26, SAMSN1-AS1, TCTN2, BNIP3P25, ENSG00000219532, CAND2, PIGBOS1, CIMAP1B, DHX37, GRK3-AS1, LOC100130612,
RND3, NAXE, ENSG00000266312, GLP1R, PRIM2, RACK1, AC026124.2, ZNF516, AC090229.1, RNF138, FAM86HP, FAM86EP, STK17A, ALG2, C1orf159, CEP192, MIR4437, AP001063.1, DNTTIP1, TNFRSF14, USP7, MBNL3, TSTD2, MCRIP2, SYNJ1,
ENSG00000239569, FGFBP2, TMPOP2, PFKFB2, CCDC97, NEUROG3, ENSG00000281311, CT83, BRD3OS, NINJ1, CC2D2A, ENSG00000280303, SON, LOC105371062, RPL35AP17, LINC01291, COSMOC, CLPB, TPX2, PRSS1, IL16, APLF, MCPH1-DT, CAPRIN2, IQGAP2,
ST8SIA6, AP006621.1, NDUFS8, CD46, RIMS2, ENSG00000264668, ENSG00000244627, RPS6KA5, PFN4, MCMDC2, MIR766, TMEM14B, SLC7A11, SCN1A, PMF1-BGLAP, LRRC23, NDOR1, TLE1, ZNF169, MIR548H3, ENSG00000225727, SDHB, LOC124900268, AC087500.2, XKRX,
ENSG00000275011, RBM14-RBM4, KIF22, U2AF1L4, LOC105373888, ENSG00000206828, RFX5, ENSG00000258957, KCNK5, ENSG00000250705, CCR3, LCMT2, RNU6-1236P, ENSG00000280400, ENSG00000241907, ZNF148, CDCA4, AGR2, LINC02175, PAX7, NCDN, L3MBTL3, BPI, UGT1A6, ENSG00000268892

Factor: TCF12 (transcription factor 12)
